Organism: Caenorhabditis elegans
Source: WormEnrichr library GO Biological Process 2018
Set type: genes annotated to a Gene Ontology biological process

Genes (11):
- cutc-1 (Copper homeostasis protein cutC homolog)
- kgb-1 (GLH-binding kinase 1)
- kreg-1 (Protein kreg-1)
- lys-3 (Lysozyme-like protein 3)
- max-2 (Serine/threonine-protein kinase max-2;non-specific serine/threonine protein kinase)
- mek-1 (Dual specificity mitogen-activated protein kinase kinase mek-1)
- mig-2 (Ras-related C3 botulinum toxin substrate 1;Signal recognition particle protein)
- mlk-1 (Mitogen-activated protein kinase kinase kinase mlk-1)
- natc-1 (Protein MAK10 homolog)
- pgp-5 (P-GlycoProtein related)
- vhp-1 (Tyrosine-protein phosphatase vhp-1;protein-tyrosine-phosphatase)

Set: response to copper ion (GO:0046688)
